Set: MP_ABNORMAL_MACROPHAGE_PHYSIOLOGY
Species: Mus musculus
Database: MSigDB 2026.2.Mm, Mammalian Phenotype Ontology
Description: any functional anomaly of the large mononuclear phagocytes which differentiate from monocytes, are typically resident in a particular tissue, and capable of phagocytosing a variety of extracellular particulate material, including immune complexes, microorganisms, and dead cells
Exact source: MP:0002451

Members (447):
Abca1, Abcg1, Abhd16a, Abraxas2, Acod1, Acp5, Acsl6, Adcyap1, Adgre1, Adora2b, Adrb2, Ahr, Aim2, Akr1a1, Angptl2, Ano5, Anpep, Anxa1, Apba3, Aqp4, Arg1, Arhgef2, Atg16l1, Atm, Atp6v1h,
Atp7b, B3gnt2, B4galt1, Bag4, Bcl3, Birc3, Bmal1, Brcc3, Btbd8, Btk, C9orf72, Cacna2d3, Camk2g, Capg, Card9, Casp3, Casp4, Cav1, Ccbe1, Ccl2, Ccl3, Ccn3, Ccr1, Ccr2, Ccr5,
Ccr6, Cd14, Cd163, Cd200, Cd200r1, Cd209b, Cd36, Cd44, Cd68, Cd81, Cd93, Cdkn1a, Cebpb, Cgas, Ciita, Clcn2, Clcn3, Clcn7, Clec4e, Clec4f, Clec4n, Clec7a, Clic4, Cln3, Cmklr1,
Cnmd, Cnn2, Cnpy3, Cnr2, Col1a1, Coro1a, Cry2, Csf1, Csf2, Csf2ra, Cspg4, Ctnnb1, Ctsk, Ctsl, Cuedc2, Cx3cr1, Cxcr3, Cybb, Cyp4v3, Dcstamp, Ddit3, Ddx46, Dgkz, Dock10, Dock11,
Dock3, Dusp11, Dusp2, Dusp4, Egr1, Eif2ak4, Eif2b5, Elf4, Ero1a, Esr1, F3, Fads2, Fam76b, Farp2, Fas, Fasl, Fblim1, Fcer1g, Fcer2a, Fcgr1, Fcgr3, Fes, Fgfr3, Flt1, Flt3,
Fos, Fosl2, Foxo6, Fpr2, Fyn, Galc, Gbp2b, Gja1, Glb1, Gnptab, Gpr101, Gpr132, Gpr55, Gpr65, Gpr68, Grk6, Grn, Gsdmd, Gsn, Gulp1, H2-Aa, H2-M3, Hck, Hcst, Hgsnat,
Hivep3, Hmgxb4, Hnrnpd, Hps1, Hspb1, Hvcn1, Ido1, Idua, Ier3, Ifih1, Ifnar1, Ifnar2, Ifnb1, Ifng, Ighg2c, Il12b, Il13, Il13ra2, Il17b, Il18, Il18bp, Il1b, Il1r1, Il1r2, Il1rl2,
Il23a, Il31ra, Il33, Il36g, Il4ra, Il6, Il6st, Inpp5d, Irak2, Irak3, Irak4, Irf1, Irs1, Itga4, Itgad, Itgam, Itgb3, Itln1, Jmjd6, Kcnk13, Lacc1, Lcp1, Lep, Lgals3, Lgmn,
Lif, Limd1, Litaf, Lrrk1, Lta, Ltb4r1, Ly96, Lyn, Lyst, Man2c1, Map3k8, Mapkapk2, Marcksl1, Marco, Matr3, Mavs, Mcam, Mcoln1, Mcoln2, Mdk, Mefv, Mex3b, Mfge8, Mfsd2a, Mir146,
Mir27a, Mir33, Mir511, Mitf, Mlkl, Mmd, Mmp12, Mmp14, Mmp25, Mmp28, Mmp7, Mpz, Mrc1, Ms4a4a, Ms4a7, Msr1, Mst1, Mst1r, Mtdh, Muc5b, Myd88, Myo9b, N4bp1, Naxd, Nbr1,
Nceh1, Ncf1, Nckap1l, Ndrg2, Neil3, Nek7, Nfe2l2, Nfil3, Nfkb1, Nfkbia, Ninj1, Nlrc4, Nlrp1a, Nlrp1b, Nlrp3, Nlrx1, Nod1, Nod2, Nos2, Nos3, Npc1, Npffr2, Npy1r, Nr1h2, Nup98,
Olah, Orai2, P2rx4, P2rx7, P2ry6, Parp1, Pcare, Pctp, Peli2, Peli3, Pgam5, Pgap3, Pglyrp2, Phex, Pi4ka, Pik3cg, Pla2g15, Pla2g4a, Pla2g5, Plat, Plau, Plaur, Plcg2, Plec, Plekhm1,
Plekho2, Plg, Plgrkt, Pmepa1, Pon2, Ppt1, Prcd, Prelp, Prf1, Prkce, Prph2, Psap, Pten, Ptgdr, Ptger2, Ptger4, Ptges, Ptgs2, Ptk2b, Ptn, Ptpn6, Ptprc, Ptpre, Ptx3, Pycard,
Qprt, Rab20, Rag2, Rap1a, Rasa4, Rc3h2, Rel, Relb, Retnla, Rfx5, Rhbdf2, Ripk2, Rnf128, Rock1, Rora, Rsph9, Rubcn, S100a4, Sarm1, Sbno2, Scarf1, Sectm1a, Selenok, Selp, Sertad2,
Setd4, Sftpd, Sgms2, Sh3bp2, Sh3pxd2b, Siglec1, Siglece, Sirpa, Slamf1, Slamf8, Slc29a3, Slc2a6, Slc30a2, Slc37a2, Slc40a1, Slc48a1, Slc4a2, Slc7a11, Slfn9, Slpi, Snx10, Snx8, Socs1, Socs2, Spic,
Spp1, Sqstm1, Ss18l1, Stat1, Stat3, Stat6, Sting1, Suco, Susd4, Tank, Tax1bp1, Tbk1, Tbp, Tcirg1, Tgfb2, Tgm2, Thra, Thrb, Tia1, Ticam1, Timd4, Tirap, Tlr1, Tlr12, Tlr2,
Tlr3, Tlr4, Tlr5, Tlr6, Tlr7, Tlr9, Tm4sf19, Tmem106a, Tmem178, Tmem268, Tnf, Tnfaip3, Tnfaip8l2, Tnfrsf11a, Tnfrsf11b, Tnfrsf1a, Tnip2, Tob2, Traf3ip2, Traf6, Trem2, Trim35, Trim40, Trim8, Trpm2,
Trpv2, Tyk2, Tyrobp, Ube2n, Ube2s, Ucp2, Unc13d, Unc93b1, Usp15, Vdr, Vps54, Vsig4, Was, Wdr1, Wwox, Xaf1, Yod1, Ythdf3, Zfp36, Zfp467, Znfx1, Zup1
